Set: PMC11130840__F1
Species: Homo sapiens
Database: Harmonizome dataset PFOCR Pathway Figure Associations 2024
Description: PCP-mediated signaling pathway in Drosophila and mouse (Pathway Figure Optical Character Recognition, )
Study: PMC11130840
Link: https://pfocr.wikipathways.org/figures/PMC11130840__F1.html
Set type: pathway
Association: protein-pathway associations extracted from figures in published literature
Measurement: association by literature curation

Genes (10):
DVL3 CELSR2 CELSR1 DVL1 VANGL1 WNT11 VANGL2 CELSR3 DVL2 ANKRD6
